Organism: Homo sapiens
Source: Enrichr library Rare Diseases AutoRIF Gene Lists
Set type: genes associated with a disease
Resource: https://amp.pharm.mssm.edu/geneshot/

Genes (27):
- POLI (DNA polymerase iota)
- CD4 (CD4 molecule)
- PTH (parathyroid hormone)
- GBA1 (glucosylceramidase beta 1)
- NPS (neuropeptide S)
- MECP2 (methyl-CpG binding protein 2)
- POLE (DNA polymerase epsilon, catalytic subunit)
- ACE (angiotensin I converting enzyme)
- FH (fumarate hydratase)
- VHL (von Hippel-Lindau tumor suppressor)
- CBS (cystathionine beta-synthase)
- CTH (cystathionine gamma-lyase)
- PRKN (parkin RBR E3 ubiquitin protein ligase)
- TGFBR2 (transforming growth factor beta receptor 2)
- MARCO (macrophage receptor with collagenous structure)
- MPI (mannose phosphate isomerase)
- FBN1 (fibrillin 1)
- APOE (apolipoprotein E)
- INS (insulin)
- RPE (ribulose-5-phosphate-3-epimerase)
- C9orf72 (C9orf72-SMCR8 complex subunit)
- RHO (rhodopsin)
- TNF (tumor necrosis factor)
- TAFAZZIN (tafazzin, phospholipid-lysophospholipid transacylase)
- LDB3 (LIM domain binding 3)
- CD68 (CD68 molecule)
- CIT (citron rho-interacting serine/threonine kinase)

Set: Pilotto syndrome
